Organism: Mus musculus
Source: miEAA, miRTarBase mature

microRNAs (1):
mmu-miR-758-3p

microRNA set: Ctss
